Organism: Homo sapiens
Source: Harmonizome dataset DISEASES Curated Gene-Disease Association Evidence Scores 2025
Set type: disease
Association: gene-disease associations by integrating evidence from manual literature curation
Measurement: association by literature curation

Genes (184):
SEPTIN9, KIF5A, MAFB, SGPL1, KIF21A, PTRH2, SETX, DRP2, TUBB2B, FRMD7, SCO2, PLEC, CHN1, JPH1, BAG3, TUBB3, ARHGEF10, DCTN2, SCN9A, ATP2A1, OPA3, PHOX2A, TRPV4, DPAGT1, GAN,
RAPSN, PRICKLE3, ATP11A, JAG1, CHRND, CHRNE, FGD4, GFPT1, SLC5A6, DYNC1H1, SLC5A7, MED25, SNAP29, RTN2, CCT5, WNK1, MUSK, LITAF, COA7, PRX, NUDT2, GJB1, PSMC3, SNAP25, VRK1,
VAMP1, FDXR, FBLN5, GBF1, SLC25A46, PRICKLE2, DNM2, SPTAN1, CADM3, DNAJC30, MCM3AP, IARS2, SLC25A1, TMEM43, TTR, OTOF, TWNK, WARS1, GARS1, RETREG1, ELP1, KARS1, HARS1, MARS1, YARS1,
AARS1, DOK7, COL13A1, SLC25A19, HINT1, NDUFS2, GBE1, DMXL2, DNAJC3, NDRG1, UQCRC1, FIG4, SCN4A, AIFM1, PMP22, ITPR3, ABHD12, SLC12A6, SH3TC2, MYH14, DGUOK, MTMR2, PLEKHG5, SIGMAR1, BSCL2,
DHX16, DNMT1, POLR3B, CNTNAP1, DCAF8, SCN11A, RFC1, TFG, ACOX1, LMNA, PMP2, NGF, MORC2, FBXO38, PREPL, SPTBN4, FLVCR1, SPG11, COX6A1, DIAPH3, TECPR2, TYMP, AP1S1, TRIM2, ALG2,
PDXK, ATP7A, SYT2, SLC18A3, KLC2, DCTN1, LRP4, VWA1, DST, EMILIN1, INF2, EGR2, GDAP1, CHRNA1, HK1, PDK3, CTDP1, SURF1, MYO9A, RRM2B, DHTKD1, SORD, APOA1, NEFH, NEFL,
CHRNB1, PRPS1, ATP1A1, LRSAM1, COQ7, COLQ, SBF2, SBF1, PRDM12, NEMF, VCP, KIF1B, KIF1A, NAGLU, ATL1, ATL3, MME, AGRN, MPV17, RPIA, HSPB8, HSPB1, IGHMBP2, CHAT, REEP1,
POLG, RAB7A, GNB4, ALG14, MFN2, DNAJB2, SPTLC1, SPTLC2, HSPB3

Gene list: Neuropathy
A nervous system disease that is located in the nervous system. (Experimental Factor Ontology, EFO_0004149)
